Organism: Homo sapiens
Source: Harmonizome dataset HMDB Metabolites of Enzymes
Set type: metabolite
Association: protein-metabolite associations by manual literature curation
Measurement: association by literature curation

Genes (13):
ADH5, ALDH3A2, ADH6, ADH1C, ADH1A, ADH7, ALDH9A1, ALDH1B1, CYP27A1, ALDH1A3, ALDH2, ADH1B, ALDH7A1

Gene set: 3a,7a-Dihydroxy-5b-cholestan-26-al
Link: http://www.hmdb.ca/metabolites/HMDB06894
